abnormal left renal vein morphology
Mus musculus, Mouse Genome Informatics, Mammalian Phenotype annotations of single-gene genotypes

any structural anomaly of the longer of the two renal veins that receives blood from the left kidney; the left renal vein usually receives the left inferior phrenic vein, the left suprarenal vein, the left gonadal vein (left testicular vein in males, left ovarian vein in females) and the left second lumbar vein whereas these veins on the right side drain directly into the inferior vena cava

Identifier: MP:0011327
Parent terms: is a abnormal renal vein morphology

Genes whose perturbation gives this phenotype (1):
- Lefty1 (left right determination factor 1): Lefty1<tm1Hmd>/Lefty1<tm1Hmd> PMID:9708731
